microRNA set: CLEC5A
Species: Homo sapiens
Database: miEAA, NPInter mature

microRNAs (1):
hsa-miR-877-3p
